Organism: Homo sapiens
Source: miEAA, NPInter precursor

microRNAs (5):
- hsa-mir-6807
- hsa-mir-181d
- hsa-mir-30c-1
- hsa-mir-32
- hsa-mir-181c

microRNA set: EED
